Organism: Homo sapiens
Source: Harmonizome
Statements describing functions of genes distilled from biomedical publications

CDH1, ICAM1, S100B (incoordination)
MIR371A, MIR512-1, MIR517A, MIR519A1 (mir5125p)
MIR21, MIR486-1 (mirna486)
CFLAR, MIR512-1, MIR512-2 (mir5123p)
FOXA1, HDAC7, RPRM (rprm; reprimo, TP53 dependent G2 arrest mediator candidate.  (NCBI Entrez Gene Database, 56475))
MOCOS, XDH (xanthinuria; A purine-pyrimidine metabolic disorder characterized by deficiency of xanthine oxidase, resulting in excretion of large amounts of xanthine in the urine and the formation of xanthine stones. (Human Disease Ontology, DOID_0060236))
ARNT, CXCL8, DEFB4A, TLR2, TSLP (malassezia)
FGFR2, MBL2, MTERF1, OGG1 (eversion)
ADIPOQ, ALB, APTX, ATN1 (hypoalbuminemia; Reduction in the concentration of albumin in the blood. (Human Phenotype Ontology, HP_0003073))
APC2, AURKB, CDCA5, CDK1, PLK1, SNW1 (sororin)
EBAG9, F5, ITGB3, NOS3 (stillbirth; Death of the fetus in utero after at least 20 weeks of gestation. (Human Phenotype Ontology, HP_0003826))
MIR191, MIR342, MIR510 (mirna191)
MIR378A, NODAL (mir378a5p)
EIF2S1, PRM2 (pvassociated)
CSNK2A1, IFNG, RNF7 (sags)
FOXP3, NOS2, TNFRSF8 (lichenoides)
ANO10, CHRNA10, GBA2, SYT14, TGM6 (dizziness)
ACTA2, BEST1, CHRDL1, PTK2, SMAD7, TARDBP (topographic)
CXCL12, FGF2, IL1B, TGFB1 (subacromial)
AKT1, AKT2, ICAM1, MTOR, PRKCD (pi3kakt12)
IVNS1ABP, MIR548AN (mirna548an)
DISC1, MIR135B (mir135b5p)
CALD1, CTNNB1, DACT2, KRAS, MLH1, MME (polypoid)
TP53, TP53BP2 (p53cd)
CASP3, CYBA, IFNG, ITGAL, TNF (actinobacillus)
CER1, GLI3 (trigonocephaly; Wedge-shaped, or triangular head, with the apex of the triangle at the midline of the forehead and the base of the triangle at the occiput. (Human Phenotype Ontology, HP_0000243))
CXCL12, CXCR4 (phcd34)
CALD1, CTNNB1, MLH1, MME (adenomyoma; A carcinosarcoma that has_material_basis_in gland and muscle components. (Human Disease Ontology, DOID_2609))
ATF2, STAT3 (porocarcinoma)
DRD4, HTR2A (desire)

Collection: GeneRIF Biological Term Annotations
